1,1-Bis(4-hydroxyphenyl)cyclohexane
Homo sapiens, DSigDB

Evidence: PubChem bioassay activity

Targets (8):
- PPARD (peroxisome proliferator activated receptor delta): Potency 46.3897 uM
- CYP19A1 (cytochrome P450 family 19 subfamily A member 1): Potency 51.6144 uM
- AR (androgen receptor): Ratio Potency (uM) 13.0744 uM
- NFE2L2 (NFE2 like bZIP transcription factor 2): Ratio Potency (uM) 11.555 uM
- PPARG (peroxisome proliferator activated receptor gamma)
- NR3C1 (nuclear receptor subfamily 3 group C member 1)
- HSPB1 (heat shock protein family B (small) member 1): Ratio Potency (uM) 54.0864 uM
- ESR1 (estrogen receptor 1): Potency 0.5205 uM; Potency 0.818 uM; Ratio Potency (uM) 4.29623 uM; Ratio Potency (uM) 6.81256 uM
